Organism: Mus musculus
Source: singleCellBase
Tissue: Pancreas

Markers, PMID 30737258 (1):
Ascl1

Cell type: Entericneuron, Pancreas
Papers: Defining multistep cell fate decision pathways during pancreatic development at single-cell resolution
